Organism: Mus musculus
Source: Gene Ontology annotations
Aspect: biological process
Evidence codes: IDA direct assay; IEA electronic annotation; IGI genetic interaction; IMP mutant phenotype; ISO sequence orthology; NAS non-traceable author statement; TAS traceable author statement

Genes annotated directly (61):
- Dnah11 (dynein, axonemal, heavy chain 11): acts upstream of or within, IMP PMID:21103351
- Bglap2 (bone gamma-carboxyglutamate protein 2): involved in, IMP PMID:24074871
- Bcas2 (BCAS2 pre-mRNA processing factor): acts upstream of or within, IMP PMID:27713508
- Ep300 (E1A binding protein p300): involved in, IMP PMID:19822209
- Glp1r (glucagon-like peptide 1 receptor): involved in, IMP PMID:12925848; ISO
- Mef2c (myocyte enhancer factor 2C): involved in, IMP PMID:18599437; IMP PMID:18599438
- Htt (huntingtin): acts upstream of or within, IMP PMID:16403806
- Pomk (protein-O-mannose kinase): acts upstream of or within, IMP PMID:21746835
- Pafah1b1 (platelet-activating factor acetylhydrolase, isoform 1b, subunit 1): acts upstream of or within, IMP PMID:10541472
- B2m (beta-2 microglobulin): involved in, IMP (occurs in hippocampal formation) PMID:26147761; IMP (occurs in hippocampal formation) PMID:28864206; IEA; ISO
- Chrna7 (cholinergic receptor, nicotinic, alpha polypeptide 7): involved in, IGI with ComplexPortal:CPX-1134, UniProtKB:P05067-PRO_0000000092 (occurs in hippocampal formation; part of response to amyloid-beta) PMID:19118188; IGI with UniProtKB:P05067 (has input App; happens during late adult stage) PMID:19587288; IGI with UniProtKB:P05067 (happens during prime adult stage) PMID:20164328; ISO
- Ulk4 (unc-51-like kinase 4): acts upstream of or within, IMP PMID:35522199
- Tmod2 (tropomodulin 2): acts upstream of or within, IMP PMID:12799133
- Bglap (bone gamma carboxyglutamate protein): involved in, IMP PMID:24074871
- Slc2a4 (solute carrier family 2 (facilitated glucose transporter), member 4): acts upstream of or within, ISO
- Arl6ip5 (ADP-ribosylation factor-like 6 interacting protein 5): acts upstream of or within, IMP PMID:22210510
- Nedd9 (neural precursor cell expressed, developmentally down-regulated gene 9): involved in, IMP PMID:26683084
- S100b (S100 protein, beta polypeptide, neural): involved in, IMP PMID:11891290
- Fbxw7as1 (F-box and WD-40 domain protein 7 antisense transcript 1): acts upstream of or within, IMP PMID:18780760
- Bhlhb9 (basic helix-loop-helix domain containing, class B9): involved in, IDA PMID:21199326
- Lamb1 (laminin B1): involved in, NAS PMID:15207330
- Man2b1 (mannosidase 2, alpha B1): acts upstream of or within, IMP PMID:16014715
- Dkk1 (dickkopf WNT signaling pathway inhibitor 1): involved in, IDA (happens during late adult stage) PMID:23164821
- Prrt1 (proline-rich transmembrane protein 1): acts upstream of or within, IMP PMID:29490264
- Dnaaf4 (dynein axonemal assembly factor 4): acts upstream of or within, IMP PMID:25989970
- Psen1 (presenilin 1): acts upstream of or within, IGI with Psen2 PMID:15066262 | involved in, IEA; ISO
- Kcnab1 (potassium voltage-gated channel, shaker-related subfamily, beta member 1): acts upstream of or within, IMP PMID:14511342
- Shc3 (src homology 2 domain-containing transforming protein C3): acts upstream of or within, IMP PMID:15716419
- Bdnf (brain derived neurotrophic factor): acts upstream of or within, IMP PMID:15249684
- Ephb2 (Eph receptor B2): involved in, IGI with UniProtKB:P05067 (occurs in dentate gyrus of hippocampal formation) PMID:21113149
- Prnp (prion protein): involved in, IGI with App, Psen1 PMID:20445063; ISO; IEA
- Lhx8 (LIM homeobox protein 8): acts upstream of or within, IMP PMID:15978004
- Fzd9 (frizzled class receptor 9): acts upstream of or within, IMP PMID:15930120
- Shank3 (SH3 and multiple ankyrin repeat domains 3): acts upstream of or within, IMP PMID:21558424
- Thra (thyroid hormone receptor alpha): acts upstream of or within, IMP PMID:17129617
- Prkar1b (protein kinase, cAMP dependent regulatory, type I beta): acts upstream of or within, IMP PMID:7568030
- Grm5 (glutamate receptor, metabotropic 5): involved in, IGI with App, Psen1 PMID:24012003
- Slc8a2 (solute carrier family 8 (sodium/calcium exchanger), member 2): acts upstream of or within, IMP PMID:29274751
- Ptprz1 (protein tyrosine phosphatase receptor type Z, polypeptide 1): involved in, IMP PMID:16513268
- Aff2 (AF4/FMR2 family, member 2): acts upstream of or within, IMP PMID:11923441
- Grin1 (glutamate receptor, ionotropic, NMDA1 (zeta 1)): acts upstream of or within, IMP PMID:17004940
- Grin2a (glutamate receptor, ionotropic, NMDA2A (epsilon 1)): acts upstream of or within, IMP PMID:16045501; IMP PMID:9712642
- Slc1a1 (solute carrier family 1 (neuronal/epithelial high affinity glutamate transporter, system Xag), member 1): acts upstream of or within, IMP PMID:22221107; IMP PMID:24797327
- Mdga1 (MAM domain containing glycosylphosphatidylinositol anchor 1): acts upstream of or within, IMP PMID:29281813
- Fgf13 (fibroblast growth factor 13): acts upstream of or within, IMP PMID:34184986
- Picalm (phosphatidylinositol binding clathrin assembly protein): involved in, IGI with UniProtKB:P05067-PRO_0000000092 PMID:26005850
- Ttbk1 (tau tubulin kinase 1): acts upstream of, ISO
- Abi2 (abl interactor 2): acts upstream of or within, IMP PMID:15572692
- Ccl11 (C-C motif chemokine ligand 11): involved in, IDA PMID:21886162
- Dbi (diazepam binding inhibitor): acts upstream of or within, IDA PMID:17150371
- Pirb (paired Ig-like receptor B): involved in, IGI with UniProtKB:P05067, UniProtKB:P49768 (happens during prime adult stage; occurs in adult organism) PMID:24052308
- Psen2 (presenilin 2): acts upstream of or within, IGI with Psen1 PMID:15066262
- Comt (catechol-O-methyltransferase): acts upstream of or within, IMP PMID:18674597; IDA PMID:24509724
- Pten (phosphatase and tensin homolog): involved in, IMP PMID:16675393
- Cln3 (CLN3 lysosomal/endosomal transmembrane protein, battenin): involved in, IMP PMID:29135436
- Slc11a2 (solute carrier family 11 (proton-coupled divalent metal ion transporters), member 2): acts upstream of or within, IMP PMID:19211831
- Gm2a (GM2 ganglioside activator protein): acts upstream of or within, IMP PMID:9223328
- Grin2b (glutamate receptor, ionotropic, NMDA2B (epsilon 2)): involved in, TAS PMID:14622581; ISO
- Zfp385a (zinc finger protein 385A): acts upstream of or within, IMP PMID:17383763
- Ncstn (nicastrin): acts upstream of or within, IMP PMID:19494151
- Slc8a3 (solute carrier family 8 (sodium/calcium exchanger), member 3): acts upstream of or within, IMP PMID:29274751

Genes annotated directly: involved in, ISO (11):
Cnr1 Egfr Egr1 Esr2 Hdac6 Mapt Ncam1 Nr4a2 Prkca Sts Vip

Genes annotated directly: involved in, ISO; IEA (8):
- Abl1 (Abl proto-oncogene 1, non-receptor tyrosine kinase)
- Casp3 (caspase 3)
- Crh (corticotropin releasing hormone)
- Ghsr (growth hormone secretagogue receptor)
- Grpr (gastrin releasing peptide receptor)
- Ntrk1 (neurotrophic tyrosine kinase, receptor, type 1)
- Tacr1 (tachykinin receptor 1)
- Ucn (urocortin)

Genes annotated directly: involved in, IEA (6):
- Calb1 (calbindin 1)
- Amfr (autocrine motility factor receptor)
- Prkcg (protein kinase C, gamma)
- Gpi1 (glucose-6-phosphate isomerase 1)
- Ntrk2 (neurotrophic tyrosine kinase, receptor, type 2)
- Drd2 (dopamine receptor D2)

Genes annotated directly: involved in, IEA; ISO (4):
Ager App Gatm Mme

Further genes annotated to more specific terms (286):
Shank1, Adam2, Cic, Uba6, Tsc1, Tlr2, Asic1, Paip2, Nts, Dgki, Lrrn4, Plk2, Nrg1, Mtor, Rapgef3, Klk8, Rin1, Cacna1e, Synpo, Ctns, Eif4ebp2, Chrnb2, Pde4d, Nrxn2, Pgrmc1,
Pde1b, Vps13b, Ckap5, Th, Kit, Kat2a, Cdk5, Gsk3b, Ptn, Casp1, Prkar2b, Dipk1c, Nr3c1, Foxo6, Crhr1, Neurod2, Htr2c, Pianp, Gmfb, Gpr88, Trem2, Musk, Pln, Specc1, Ap1s2,
Bche, Pja2, Shisa7, Camk2n1, Kmt2a, Drd3, Cyp7b1, Git1, Ube3a, Cartpt, Abca7, Tbr1, Scn2a, Tifab, Sigmar1, Ntf5, Jph4, Kcnq2, Adrb1, Cln8, Nfatc4, Abcc1, Neurog1, Drd4, Pak5,
Aaas, Ric8a, Drd5, Gabra5, Eif2ak4, Srf, Fos, En1, Slc17a7, Drd1, Ddhd2, Prkcz, Cntn2, Adrb2, Braf, Ahr, Amph, Syt11, Nps, Itga3, Chd8, Oprk1, Tafa2, Syt4, Chat,
Ngf, Il1b, D130043K22Rik, Prkn, Tacr2, Atxn1l, Oprl1, Hrh3, Atxn1, Cpeb3, Snap25, Nlgn3, Npas4, Elavl4, Adcy1, Abcc8, Acss2, Idua, Dbh, Ppp1r9b, Kras, Creb1, Vdac1, Itga5, Ghrl,
Cntnap3, Csmd1, Ehmt2, Chrd, Mecp2, Pde8b, Adgrb3, Cebpb, Nfix, Agt, Brsk1, Chst10, Tac1, Mapk8ip2, Tmem43, Pax6, Gabrb3, Rcan2, Crhbp, Nog, Oxtr, Dtnbp1, Cacna1c, Bace1, Atp8a1,
Clstn2, Dcdc2a, Lgmn, Stra6, Itgb1, Igf2, Bloc1s6, Nf1, Gm527, Gip, Htr6, Pak1, Arf4, Abcg2, C1ql1, Pak6, Crebbp, Sgk1, Hrh2, Ndrg4, Nptn, Hif1a, Lcn2, Btg2, B4galt2,
Aph1b, Atp1a3, Trpm4, Ift20, Nptx2, Ntsr1, Tuba1a, Slc12a5, Hrh1, Srcin1, Pias1, Sct, Kalrn, Cx3cr1, Shank2, Aph1c, Cntnap2, Foxp2, Apoe, Mup20, Htr2a, Jun, Deaf1, Itpr3, Ccdc134,
Iglon5, Serpinf1, Tnr, Zzef1, Meis2, Neto1, Nrgn, Clptm1, Slc6a4, Reln, Rogdi, Ppt1, Rag1, Oxt, Syngap1, Htr7, Ythdf1, Ptchd1, Homer1, Lmx1b, Ptgs1, Nrxn3, Foxb1, Ccnd2, Crtc1,
Mdk, Cck, Kctd16, Kat2b, Rgs14, Adra1b, Vdac3, Trpm7, Slc6a1, Nrxn1, Plcb1, Adnp, Dcaf11, Camk4, Tpbg, Gria1, Cux2, Ldlr, Adcy3, Ppp1r1b, Btbd9, Spg11, Adcy8, Grm4, Ttc36,
Grm7, Epm2a, Itga8, Tanc1, Synj1, Arc, Ptgs2, Tacr3, Pde5a, Adgrf1, Ctnnd2, Sorcs3, Pla2g6, Hmgcr, Atp1a2, Taco1, Il1rn, Brinp1, Lmx1a, Slc24a2, Gria2, Ntan1, Map1a, Rcan1, Large1,
Slitrk4, Clstn3, Gucy2d, Jph3, Igf1, Atad1, Pdcd10, Abl2, Fen1, Apbb1, Slc7a11

GO term: learning or memory
The acquisition and processing of information and/or the storage and retrieval of this information over time.
Identifier: GO:0007611
Parent terms: is a behavior; is a cognition
Child terms with annotated genes: learning (215); memory (189); learned vocalization behavior or vocal learning (11)
